Organism: Homo sapiens
Source: miEAA, miRWalk GO mature

microRNAs (21):
- hsa-miR-1-3p
- hsa-miR-122-5p
- hsa-miR-124-3p
- hsa-miR-133a-3p
- hsa-miR-135a-5p
- hsa-miR-155-5p
- hsa-miR-16-5p
- hsa-miR-181a-5p
- hsa-miR-185-5p
- hsa-miR-196a-5p
- hsa-miR-197-3p
- hsa-miR-199a-5p
- hsa-miR-26b-5p
- hsa-miR-30a-5p
- hsa-miR-335-5p
- hsa-miR-340-3p
- hsa-miR-513a-3p
- hsa-miR-652-3p
- hsa-miR-92a-3p
- hsa-miR-92b-3p
- hsa-miR-96-5p

microRNA set: GO0004364 glutathione transferase activity
